ZNF780B
Homo sapiens, miEAA, miRTarBase mature

microRNAs (16):
hsa-miR-181a-5p, hsa-miR-181b-5p, hsa-miR-181c-5p, hsa-miR-181d-5p, hsa-miR-296-3p, hsa-miR-30c-5p, hsa-miR-3165, hsa-miR-363-5p, hsa-miR-376a-3p, hsa-miR-376b-3p, hsa-miR-4262, hsa-miR-4433a-3p, hsa-miR-4683, hsa-miR-4768-3p, hsa-miR-6745, hsa-miR-6888-5p
